Organism: Homo sapiens
Source: Probes & Drugs

Targets (4):
- CASD1 (CAS1 domain sialic acid O acetyltransferase 1): biochemical pActivity 6.6
- SHC1 (SHC adaptor protein 1): biochemical pActivity 7.54
- ERG7: biochemical pActivity 6.5
- LSS (lanosterol synthase): inhibitor; biochemical pActivity 8.1

Compound: PD007313
